Organism: Homo sapiens
Source: Rat Genome Database disease ontology annotations
Evidence codes: IAGP association of genotype and phenotype

Genes annotated directly (1):
- NIN (ninein): IAGP from ClinVar; IAGP from OMIM; IAGP from ClinVar PMID:17576681; 3 more

Disease: Seckel syndrome 7
A Seckel syndrome that has material basis in compound heterozygous mutation in the NIN gene on chromosome 14q22.
Identifier: DOID:0070011
Synonyms: NIN-RELATED CONDITION; SCKL7
Parent terms: is a Seckel syndrome
